# GOBP_SENSORY_PERCEPTION_OF_ITCH

Organism: Mus musculus
Source: MSigDB 2026.2.Mm, GO biological process

sensory perception of itch

Members (17):
- Mrgpra1 (MAS-related GPR, member A1)
- Gnaq (guanine nucleotide binding protein, alpha q polypeptide)
- Blvra (biliverdin reductase A)
- Sult2a4 (sulfotransferase family 2A, dehydroepiandrosterone (DHEA)-preferring, member 4)
- Sult2a3 (sulfotransferase family 2A, dehydroepiandrosterone (DHEA)-preferring, member 3)
- Sult2a8 (sulfotransferase family 2A, dehydroepiandrosterone (DHEA)-preferring, member 8)
- Sult2a6 (sulfotransferase family 2A, dehydroepiandrosterone (DHEA)-preferring, member 6)
- Ctss (cathepsin S)
- Sult2a2 (sulfotransferase family 2A, dehydroepiandrosterone (DHEA)-preferring, member 2)
- Mrgprx1 (MAS-related GPR, member X1)
- Penk (preproenkephalin)
- Sult2a7 (sulfotransferase family 2A, dehydroepiandrosterone (DHEA)-preferring, member 7)
- Nmb (neuromedin B)
- Scn11a (sodium channel, voltage-gated, type XI, alpha)
- Mrgprd (MAS-related GPR, member D)
- Sult2a5 (sulfotransferase family 2A, dehydroepiandrosterone (DHEA)-preferring, member 5)
- Sult2a1 (sulfotransferase family 2A, dehydroepiandrosterone (DHEA)-preferring, member 1)

Exact source: GO:0160025
